Set: hyal3
Species: Homo sapiens
Database: Harmonizome dataset GeneRIF Biological Term Annotations
Description: hyaluronoglucosaminidase 3. This gene encodes a member of the hyaluronidase family. Hyaluronidases are endoglycosidase enzymes that degrade hyaluronan, one of the major glycosaminoglycans of the extracellular matrix. The regulated turnover of hyaluronan plays a critical role in many biological processes including cell proliferation, migration and differentiation. The encoded protein may also play an important role in sperm function. This gene is one of several related genes in a region of chromosome 3p21.3 associated with tumor suppression, and the expression of specific transcript variants may be indicative of tumor status. Alternatively spliced transcript variants encoding multiple isoforms have been observed for this gene, and some isoforms may lack hyaluronidase activity. This gene overlaps and is on the same strand as N-acetyltransferase 6 (GCN5-related), and some transcripts of each gene share a portion of the first exon. [provided by RefSeq, Jan 2011] (NCBI Entrez Gene Database, 8372)
Set type: biological term
Association: gene-biological term associations from literature-supported statements describing functions of genes
Measurement: association by literature curation

Genes (5):
- HYAL3 (hyaluronidase 3)
- HMMR (hyaluronan mediated motility receptor)
- HAS3 (hyaluronan synthase 3)
- HYAL1 (hyaluronidase 1)
- NAA80 (N-alpha-acetyltransferase 80, NatH catalytic subunit)
